C-C chemokine receptor type 7 (CCR7)
Therapeutic Target Database, clinical trial target

Gene: CCR7
Synonyms: MIP3 beta receptor; MIP-3 beta receptor; EpsteinBarr virusinduced Gprotein coupled receptor 1; Epstein-Barr virus-induced G-protein coupled receptor 1; EVI1; EBVinduced Gprotein coupled receptor 1; EBV-induced G-protein coupled receptor 1; EBI1; CMKBR7; CDw197; CD197; CCR-7; CCCKR7; CC-CKR-7; CC chemokine receptor type 7; CC CKR7; C-C CKR-7; BLR2
Class: GPCR rhodopsin
Function: Probable mediator of EBV effects on B-lymphocytes or of normal lymphocyte functions. Receptor for the MIP-3-beta chemokine.

Drugs by highest clinical status
Phase 1: JBH492
Clinical trial: CAP-100
